regulation of muscle cell apoptotic process
Homo sapiens, Harmonizome dataset GO Biological Process Annotations 2015

Any process that modulates the rate or frequency of muscle cell apoptotic process, a form of programmed cell death induced by external or internal signals that trigger the activity of proteolytic caspases whose actions dismantle a muscle cell and result in its death. (Gene Ontology, GO_0010660)

Link: http://amigo.geneontology.org/amigo/term/GO:0010660
Set type: biological process

Genes (35):
LTK ADCYAP1 SMAD1 ARRB2 TP53 DICER1 EDN1 COA8 FNDC1 PDPK1 BAG3 BMP7 PDE1A IGF1 SFRP2 NKX2-5 IL12B ILK ALOX12 PTK2B APOH TIGAR HMOX1 CXCR2 IL12A
IFNG CDKN2A HMGCR MYOCD IGF1R HEY2 LRP6 SIRT1 HAND2 CAMK2A
